Set: MP:0008515 thin retinal outer nuclear layer
Species: Mus musculus
Database: Enrichr library MGI Mammalian Phenotype 2017
Set type: genes associated with a phenotype

Genes (74):
- Abca4 (ATP-binding cassette, sub-family A member 4)
- Agtpbp1 (ATP/GTP binding protein 1)
- Ahi1 (Abelson helper integration site 1)
- Apoe (apolipoprotein E)
- Atoh7 (atonal bHLH transcription factor 7)
- Atp1b2 (ATPase, Na+/K+ transporting, beta 2 polypeptide)
- Atp8a2 (ATPase, aminophospholipid transporter-like, class I, type 8A, member 2)
- C1qtnf5 (C1q and tumor necrosis factor related protein 5)
- C2ORF71
- Cabp4 (calcium binding protein 4)
- Cacna1f (calcium channel, voltage-dependent, alpha 1F subunit)
- Ccdc66 (coiled-coil domain containing 66)
- Chm (CHM Rab escort protein)
- Clcn2 (chloride channel, voltage-sensitive 2)
- Clcn7 (chloride channel, voltage-sensitive 7)
- Cln8 (CLN8 transmembrane ER and ERGIC protein)
- Crb1 (crumbs family member 1, photoreceptor morphogenesis associated)
- Crx (cone-rod homeobox)
- Ctnna1 (catenin alpha 1)
- Cx3cr1 (C-X3-C motif chemokine receptor 1)
- Dnajc5 (DnaJ heat shock protein family (Hsp40) member C5)
- E2f1 (E2F transcription factor 1)
- Rho (rhodopsin)
- Elovl4 (ELOVL fatty acid elongase 4)
- Fam161a (family with sequence similarity 161, member A)
- Fos (Fos proto-oncogene, AP-1 transcription factor subunit)
- Fscn2 (fascin actin-bundling protein 2)
- Gnat1 (G protein subunit alpha transducin 1)
- Guca1a (guanylate cyclase activator 1a (retina))
- Large1 (LARGE xylosyl- and glucuronyltransferase 1)
- Lgr4 (leucine-rich repeat-containing G protein-coupled receptor 4)
- Lpcat1 (lysophosphatidylcholine acyltransferase 1)
- Lrat (lecithin-retinol acyltransferase (phosphatidylcholine-retinol-O-acyltransferase))
- Lrp5 (low density lipoprotein receptor-related protein 5)
- Mab21l1 (mab-21-like 1)
- Mef2d (myocyte enhancer factor 2D)
- Mertk (MER proto-oncogene tyrosine kinase)
- Naglu (alpha-N-acetylglucosaminidase (Sanfilippo disease IIIB))
- Nphp1 (nephronophthisis 1 (juvenile) homolog (human))
- Nr2e1 (nuclear receptor subfamily 2, group E, member 1)
- Nxnl1 (nucleoredoxin-like 1)
- Oat (ornithine aminotransferase)
- Opa3 (optic atrophy 3)
- Otx2 (orthodenticle homeobox 2)
- Pde6a (phosphodiesterase 6A, cGMP-specific, rod, alpha)
- Pde6b (phosphodiesterase 6B, cGMP, rod receptor, beta polypeptide)
- Pde6d (phosphodiesterase 6D, cGMP-specific, rod, delta)
- Pomgnt1 (protein O-linked mannose beta 1,2-N-acetylglucosaminyltransferase)
- Pou4f2 (POU domain, class 4, transcription factor 2)
- Prph2 (peripherin 2)
- Rbp3 (retinol binding protein 3, interstitial)
- Rd3 (retinal degeneration 3)
- Rdh13 (retinol dehydrogenase 13 (all-trans and 9-cis))
- Rom1 (rod outer segment membrane protein 1)
- Rp1 (retinitis pigmentosa 1 (human))
- Rp1l1 (retinitis pigmentosa 1 homolog like 1)
- Rpe65 (retinal pigment epithelium 65)
- Rpgr (retinitis pigmentosa GTPase regulator)
- Rpgrip1 (retinitis pigmentosa GTPase regulator interacting protein 1)
- Rras2 (RAS oncogene related 2)
- Saxo6 (stabilizer of axonemal microtubules 6)
- Sema4a (sema domain, immunoglobulin domain (Ig), transmembrane domain (TM) and short cytoplasmic domain, (semaphorin) 4A)
- Slc24a1 (solute carrier family 24 (sodium/potassium/calcium exchanger), member 1)
- Slc7a14 (solute carrier family 7 (cationic amino acid transporter, y+ system), member 14)
- Spata7 (spermatogenesis associated 7)
- Rp2 (retinitis pigmentosa 2 homolog)
- Syne2 (spectrin repeat containing, nuclear envelope 2)
- Tmem218 (transmembrane protein 218)
- Tspan12 (tetraspanin 12)
- Tulp1 (TUB like protein 1)
- Uchl3 (ubiquitin carboxyl-terminal esterase L3 (ubiquitin thiolesterase))
- Unc119 (unc-119 lipid binding chaperone)
- Vldlr (very low density lipoprotein receptor)
- Whrn (whirlin)
